Basal Cell Cancer
Homo sapiens, PanelApp Australia gene panels (green: diagnostic grade; amber: borderline; red: low evidence)

This panel contains genes associated with basal cell cancer. Only ‘Green’ genes should be tested and analysed for clinical testing, as they have sufficient peer-reviewed published evidence of association with basal cell cancer and are clinically actionable for diagnostic and/or predictive genetic testing. Ensure testing includes copy number variant (CNV) analysis, as CNVs contribute to a clinically significant proportion of pathogenic variants associated with familial risk of cancer. This panel has been compared against the Genomics England PanelApp and aligned with any assessments by ClinGen. This panel has been developed under the guidance of experts in cancer genetics (Dr Helen Mar Fan and Dr Nicola Poplawski).

Parent terms: is a Cancer Predisposition

Genes on the panel (3):
- PTCH1 (patched 1): green, (monoallelic; Basal cell carcinoma, MONDO:0020804; Basal cell nevus syndrome 1, MONDO:0958174)
- SUFU (SUFU negative regulator of hedgehog signaling): green, (monoallelic; Basal cell carcinoma, MONDO:0020804; Basal cell nevus syndrome 2, MONDO:0958189)
- PTCH2 (patched 2): red, (monoallelic; Basal cell carcinoma, MONDO:0020804; Nevoid basal cell carcinoma syndrome, MONDO:0007187)
